GLI1 (GLI family zinc finger 1)
Homo sapiens, TransmiR v3, literature

Repressed microRNAs (2):
- hsa-mir-29a: PMID 20564213
- hsa-mir-29b-1: PMID 20564213
